microRNA set: promoter-specific chromatin binding
Species: Homo sapiens
Database: miEAA, miRPathDB GO Molecular function mature

microRNAs (17):
hsa-miR-10b-5p, hsa-miR-126-3p, hsa-miR-1260b, hsa-miR-138-5p, hsa-miR-140-5p, hsa-miR-149-5p, hsa-miR-152-3p, hsa-miR-17-5p, hsa-miR-200a-3p, hsa-miR-200b-3p, hsa-miR-223-3p, hsa-miR-30c-5p, hsa-miR-342-5p, hsa-miR-34a-5p, hsa-miR-487b-3p, hsa-miR-5702, hsa-miR-615-3p
